Organism: Homo sapiens
Source: Enrichr library Epigenomics Roadmap HM ChIP-seq
Set type: genes marked by a histone modification in a cell type, from ChIP-seq
Resource: http://www.roadmapepigenomics.org/

Genes (156):
KTI12, UCP3, TAS2R45, GNB3, ZNF726, LXN, ITPRIP, KCNJ14, GABRR2, MIR10B, SLC13A4, KDM6B, SDHD, RPL36A, RPL36AL, TAS2R19, CLDN15, TSSK4, TULP4, MIRLET7A2, IGFLR1, KCNV2, KCTD4, TAS2R31, TAS2R43,
ADH1A, MIR107, ZNF716, HIGD1C, POLR2C, PSENEN, MGAT2, SNORD33, EIF4A1, MIR599, DOK3, RPL13A, SOAT2, MIR877, OGG1, TAS2R36, PHLPP2, MIR875, LAT, PHC2, FOXO3, AGRP, GP1BA, MIR103A1, TP53TG5,
GNG3, GANAB, TMEM14C, ZNF728, MIR302B, MIR654, MIR503, KRT10, LRP2BP, PFDN5, ABCB6, ABCF3, JTB, PCDHGA11, TAS2R20, TIPE2, NDST1, SLC25A2, CLEC4A, MIR1249, ZNF718, ZNF708, MIR452, PRKD3, HOXD4,
THSD4, AGER, TG, PLAC8L1, RNF181, CDR1, ZNF595, CUZD1, EPB41L1, TIMM8B, CATSPER3, MATN1, SNORA64, NRON, ZNF732, SCRG1, TMEM14B, REC8, ABHD16B, ZNHIT2, MRI1, MIR135A1, MIR302C, MSMP, TAS2R50,
MIR26B, UTRN, ZMAT2, MIR101-2, SNORD34, RRP8, TAS2R4, MIR302A, SF3B4, MIR665, MIR451A, TMEM14DP, PCDHGB8P, ITGAE, MIR671, MIR30D, DQX1, TAS2R46, ZNF90, ZNF490, ZNF469, CHML, CD27, A1BG, MIR339,
TAS2R33, TAS2R30, MIR186, JMJD8, STOML2, TMEM14EP, RIN1, ILK, DENND2A, HUS1B, ADH1C, SIPA1L2, MIR376A1, ACAT2, RPS15A, OMP, ADCY10, MIR22, MIR30C1, TAF10, MIR451B, ADH1B, HOXB5, SPATA25, HSD17B1,
UBL4A, MIR376B, ZNF117, MIR144, CUEDC1, USP21

Gene list: H3K36me3 Adipose Derived Mesenchymal Stem Cell Cultured Cells
